Organism: Homo sapiens
Source: miEAA, NPInter mature

microRNAs (1):
hsa-miR-769-3p

microRNA set: TMEM99
